# mitochondrial ADP transmembrane transport

Organism: Rattus norvegicus
Source: Gene Ontology annotations
Aspect: biological process
Evidence codes: IEA electronic annotation; ISO sequence orthology; ISS sequence or structural similarity

The process in which ADP is transported across a mitochondrial membrane, into or out of the mitochondrion.

Genes annotated directly (5):
- Slc25a31 (solute carrier family 25 member 31): involved in, IEA
- Slc25a4 (solute carrier family 25 member 4): involved in, IEA; ISS; ISO
- Slc25a41 (solute carrier family 25, member 41): involved in, ISS; ISO
- Slc25a5 (solute carrier family 25 member 5): involved in, IEA; ISS; ISO
- Slc25a5l1 (solute carrier family 25 member 5 like 1): involved in, IEA

Identifier: GO:0140021
Parent terms: is a ADP transport; is a purine-containing compound transmembrane transport; is a nucleotide transmembrane transport
